PHB1 (Homo sapiens): relations recorded in curated interaction databases (part 1 of 2)

PHB1 interacts with AAMP (BioGRID) [PMID 27025967]; AAR2 (BioGRID) [PMID 27025967, 28515276]; AARS2 (BioGRID) [PMID 34079125]; ABCB10 (BioGRID) [PMID 27025967]; ABCB7 (BioGRID) [PMID 27025967]; ABCF1 (BioGRID) [PMID 27025967]; ABCF2 (BioGRID) [PMID 27025967]; ACAD9 (BioGRID) [PMID 32877691]; ACADSB (BioGRID) [PMID 27025967]; ACE2 (BioGRID) [PMID 36057605]; ACOT8 (BioGRID) [PMID 27025967]; ACSL4 (BioGRID) [PMID 27025967]; ACTB (IntAct/BioGRID) [PMID 15047060, 19725029, 27025967, 31536960]; ACTC1 (BioGRID) [PMID 27025967, 30890647]; ACTN1 (BioGRID) [PMID 12628297]; ACTR2 (BioGRID) [PMID 27025967]; ADAM10 (IntAct) [PMID 20195357]; ADAR (BioGRID) [PMID 27025967]; ADRB2 (BioGRID) [PMID 23798571]; AFG3L2 (BioGRID) [PMID 26344197, 27025967]; AGK (BioGRID) [PMID 27025967]; AGO1 (IntAct) [PMID 17932509]; AGO2 (IntAct/BioGRID) [PMID 17932509, 27025967]; AGPS (BioGRID) [PMID 31536960]; AGR2 (BioGRID) [PMID 30575818].
PHB1 interacts with AHSA1 (BioGRID) [PMID 27025967]; AIF1 (IntAct) [PMID 24380853]; AIFM1 (IntAct/BioGRID) [PMID 27025967, 29568061, 34079125]; AIMP1 (BioGRID) [PMID 27025967]; AIMP2 (BioGRID) [PMID 27025967]; AKAP1 (IntAct/BioGRID) [PMID 26496610]; AKAP11 (IntAct) [PMID 20195357]; AKAP8L (BioGRID) [PMID 27025967]; ALDH16A1 (BioGRID) [PMID 31536960]; ALDH1B1 (BioGRID) [PMID 27025967]; ALDH1L2 (BioGRID) [PMID 27025967]; ALDH3A2 (BioGRID) [PMID 27025967]; ALYREF (BioGRID) [PMID 27025967]; AMPD1 (BioGRID) [PMID 27025967]; ANKRD34C (BioGRID) [PMID 31536960]; ANKRD55 (BioGRID) [PMID 31620119]; ANLN (BioGRID) [PMID 31586073]; ANP32B (IntAct) [PMID 20195357]; ANXA1 (IntAct) [PMID 15047060]; ANXA2 (IntAct/BioGRID/HPRD) [PMID 12628297, 15047060, 27025967]; ANXA6 (IntAct) [PMID 15047060]; AP2A2 (BioGRID) [PMID 27025967]; APOE (BioGRID) [PMID 31536960]; APOO (BioGRID) [PMID 32877691]; AR (BioGRID) [PMID 16964284].
PHB1 interacts with ARF3 (BioGRID) [PMID 27025967]; ARF4 (BioGRID) [PMID 27025967]; ARHGAP40 (BioGRID) [PMID 27025967]; ARL10 (BioGRID) [PMID 35844135]; ARL5A (BioGRID) [PMID 35844135]; ARMC7 (BioGRID) [PMID 26472760]; ASF1A (BioGRID) [PMID 27025967]; ATAD3A (IntAct/BioGRID) [PMID 22453275, 27025967]; ATF1 (BioGRID) [PMID 25192599, 27025967]; ATF2 (IntAct/BioGRID) [PMID 22304920]; ATG16L1 (BioGRID) [PMID 30196744]; ATG2A (IntAct) [PMID 31412244]; ATL3 (BioGRID) [PMID 26344197]; ATP1A1 (BioGRID) [PMID 26344197, 27025967]; ATP1B1 (BioGRID) [PMID 27025967]; ATP1B3 (BioGRID) [PMID 27025967]; ATP2A2 (BioGRID) [PMID 27025967]; ATP2B1 (BioGRID) [PMID 27025967]; ATP5F1A (IntAct/BioGRID) [PMID 15047060, 24983503, 27025967, 31536960]; ATP5F1B (IntAct/BioGRID) [PMID 24983503, 26344197, 27025967, 31536960]; ATP5F1C (BioGRID) [PMID 27025967, 31536960]; ATP5MF (BioGRID) [PMID 27025967]; ATP5MG (BioGRID) [PMID 26344197]; ATP5MK (BioGRID) [PMID 27025967]; ATP5PD (BioGRID) [PMID 27025967, 31536960].
PHB1 interacts with ATP5PO (BioGRID) [PMID 27025967, 31536960]; ATP6V1A (BioGRID) [PMID 31536960]; ATP6V1B2 (BioGRID) [PMID 31536960]; ATXN2 (BioGRID) [PMID 27025967]; ATXN2L (BioGRID) [PMID 27025967]; ATXN3 (BioGRID) [PMID 30455355]; AUP1 (BioGRID) [PMID 27025967]; AURKB (BioGRID) [PMID 27025967]; B3GNT7 (BioGRID) [PMID 33961781]; BABAM2 (IntAct/BioGRID) [PMID 19615732]; BAG1 (BioGRID) [PMID 34428256]; BAG4 (BioGRID) [PMID 27025967]; BAIAP3 (IntAct/BioGRID) [PMID 30021884]; BCAP29 (BioGRID) [PMID 26344197]; BCAP31 (BioGRID) [PMID 26344197, 31536960]; BCAS3 (IntAct/BioGRID) [PMID 25640309]; BCAS4 (BioGRID) [PMID 25640309]; BCKDHA (BioGRID) [PMID 27025967, 31536960]; BIRC2 (BioGRID) [PMID 27025967]; BIRC3 (BioGRID) [PMID 30948266]; BMI1 (IntAct) [PMID 34316702]; BPIFB1 (BioGRID) [PMID 30886235]; BRAF (BioGRID) [PMID 27034005]; BRD4 (BioGRID) [PMID 31239290, 32416067]; BRI3BP (BioGRID) [PMID 27025967].
PHB1 interacts with BRIX1 (BioGRID) [PMID 27025967]; BRMS1 (DIP) [PMID 12065415]; BSCL2 (BioGRID) [PMID 27025967]; BSG (BioGRID) [PMID 27025967]; BUB3 (BioGRID) [PMID 27025967]; BYSL (BioGRID) [PMID 27025967]; C1QBP (BioGRID) [PMID 22904065, 27025967, 32877691]; C2orf78 (IntAct/BioGRID) [PMID 30021884]; C7orf50 (BioGRID) [PMID 27025967]; C8orf33 (BioGRID) [PMID 27025967]; CAD (BioGRID) [PMID 27025967]; CALR (BioGRID) [PMID 27025967]; CAND1 (BioGRID) [PMID 27025967]; CANX (IntAct/BioGRID) [PMID 27025967, 29568061, 31536960]; CAPRIN1 (BioGRID) [PMID 27025967]; CAPZA1 (BioGRID) [PMID 19725029]; CAPZB (BioGRID) [PMID 35271311]; CASC3 (IntAct/BioGRID) [PMID 25640309]; CAV1 (IntAct/BioGRID) [PMID 31980649]; CAV2 (IntAct/BioGRID) [PMID 31980649]; CBL (BioGRID) [PMID 36470425]; CCDC47 (BioGRID) [PMID 27025967]; CCDC59 (BioGRID) [PMID 27025967]; CCDC8 (BioGRID) [PMID 24711643]; CCDC90B (BioGRID) [PMID 32877691].
PHB1 interacts with CCL5 (IntAct/BioGRID) [PMID 25640309]; CCNF (BioGRID) [PMID 33729478, 36114006]; CCT2 (BioGRID) [PMID 27025967]; CCT3 (BioGRID) [PMID 27025967]; CCT4 (BioGRID) [PMID 27025967]; CCT5 (BioGRID) [PMID 27025967]; CCT6A (BioGRID) [PMID 27025967]; CCT7 (BioGRID) [PMID 27025967]; CCT8 (BioGRID) [PMID 27025967]; CD177 (IntAct) [PMID 21193407]; CD274 (BioGRID) [PMID 32941674]; CD4 (IntAct/BioGRID) [PMID 15047060]; CD74 (BioGRID) [PMID 30833792]; CDC42 (BioGRID) [PMID 31871319]; CDC45 (BioGRID) [PMID 27025967]; CDC5L (BioGRID) [PMID 27025967]; CDIPT (BioGRID) [PMID 27025967]; CDK1 (BioGRID) [PMID 27025967]; CDK2 (BioGRID) [PMID 21319273]; CDK4 (BioGRID) [PMID 27025967]; CDK7 (BioGRID) [PMID 36042349]; CEP170 (BioGRID) [PMID 27025967]; CEP63 (IntAct) [PMID 35709258]; CFL1 (BioGRID) [PMID 27025967]; CFTR (IntAct/BioGRID) [PMID 26618866, 29924966, 31324722, 36012204].
PHB1 interacts with CHAF1B (BioGRID) [PMID 27025967]; CHCHD1 (BioGRID) [PMID 32877691]; CHCHD3 (BioGRID) [PMID 27025967]; CHD2 (IntAct) [PMID 20195357]; CHD3 (BioGRID) [PMID 28977666]; CHD4 (BioGRID) [PMID 28977666]; CHP1 (BioGRID) [PMID 27025967]; CIRBP (BioGRID) [PMID 27025967]; CIT (BioGRID) [PMID 31586073]; CKAP4 (BioGRID) [PMID 27025967]; CLGN (BioGRID) [PMID 27025967]; CLN3 (IntAct/BioGRID) [PMID 20562859]; CLPX (BioGRID) [PMID 27025967]; CLTC (BioGRID) [PMID 26344197, 27025967]; CNP (BioGRID) [PMID 27025967]; COA3 (BioGRID) [PMID 31536960]; COIL (BioGRID) [PMID 34079125]; COL9A2 (BioGRID) [PMID 19725029]; COLEC10 (HPRD) [PMID 16236267]; COLGALT1 (BioGRID) [PMID 27025967]; COP1 (BioGRID) [PMID 37689310]; COPA (BioGRID) [PMID 27025967]; COPB1 (BioGRID) [PMID 27025967]; COPE (BioGRID) [PMID 27025967]; COPS5 (BioGRID) [PMID 31950832].
PHB1 interacts with CORO1C (BioGRID) [PMID 31536960]; COX15 (BioGRID) [PMID 32877691]; COX4I1 (BioGRID) [PMID 26344197, 31536960]; COX5A (BioGRID) [PMID 31536960]; COX5B (BioGRID) [PMID 31536960]; COX6C (IntAct/BioGRID) [PMID 20195357, 31536960]; COX7A2 (BioGRID) [PMID 31536960]; COX7A2L (BioGRID) [PMID 31536960]; COX7C (BioGRID) [PMID 31536960]; CPS1 (BioGRID) [PMID 27025967]; CPSF6 (BioGRID) [PMID 27025967]; CPT1A (BioGRID) [PMID 31536960]; CRYZL1 (BioGRID) [PMID 27025967]; CS (BioGRID) [PMID 32877691, 34079125]; CSDE1 (BioGRID) [PMID 27025967]; CTPS1 (BioGRID) [PMID 27025967]; CTSB (BioGRID) [PMID 34709727]; CTSL (BioGRID) [PMID 34709727]; CTSS (BioGRID) [PMID 34709727]; CUL3 (IntAct/BioGRID) [PMID 21145461, 27025967, 35563538]; CUL7 (BioGRID) [PMID 24711643]; CWC15 (IntAct) [PMID 20195357]; CYB5A (BioGRID) [PMID 31536960]; CYB5R1 (BioGRID) [PMID 31536960]; CYB5R3 (BioGRID) [PMID 31536960].
PHB1 interacts with CYC1 (BioGRID) [PMID 26344197, 31536960]; CYCS (IntAct/BioGRID) [PMID 30021884]; CYLD (BioGRID) [PMID 27591049]; DARS1 (BioGRID) [PMID 27025967]; DARS2 (BioGRID) [PMID 27025967]; DAZAP1 (BioGRID) [PMID 27025967]; DBN1 (BioGRID) [PMID 19725029]; DCAF6 (IntAct/BioGRID) [PMID 30021884]; DCTN2 (BioGRID) [PMID 27025967]; DDB1 (BioGRID) [PMID 27025967]; DDOST (BioGRID) [PMID 26344197, 27025967]; DDRGK1 (BioGRID) [PMID 32807901]; DDX1 (BioGRID) [PMID 27025967]; DDX17 (BioGRID) [PMID 27025967]; DDX18 (BioGRID) [PMID 27025967]; DDX19A (BioGRID) [PMID 27025967]; DDX20 (BioGRID) [PMID 27025967]; DDX21 (BioGRID) [PMID 27025967]; DDX24 (BioGRID) [PMID 35864588]; DDX39A (BioGRID) [PMID 27025967]; DDX39B (BioGRID) [PMID 27025967]; DDX3X (IntAct/BioGRID) [PMID 15047060, 27025967]; DDX5 (IntAct/BioGRID) [PMID 15047060, 27025967]; DDX6 (BioGRID) [PMID 27025967]; DHCR24 (BioGRID) [PMID 27025967].
PHB1 interacts with DHRS2 (IntAct) [PMID 15047060]; DHRS7B (BioGRID) [PMID 27025967]; DHX15 (BioGRID) [PMID 27025967]; DHX30 (BioGRID) [PMID 27025967]; DHX36 (IntAct/BioGRID) [PMID 20195357, 27025967]; DHX9 (BioGRID) [PMID 27025967]; DIABLO (BioGRID) [PMID 27025967, 32877691]; DIRAS3 (BioGRID) [PMID 34079125]; DIS3 (BioGRID) [PMID 27025967]; DLST (BioGRID) [PMID 27025967]; DNAJA1 (BioGRID) [PMID 27025967]; DNAJA2 (BioGRID) [PMID 27025967]; DNAJA3 (BioGRID) [PMID 27025967, 33957083]; DNAJB6 (BioGRID) [PMID 27025967]; DNAJC10 (BioGRID) [PMID 27025967]; DNAJC11 (BioGRID) [PMID 27025967]; DNAJC15 (BioGRID) [PMID 33957083]; DNAJC19 (BioGRID) [PMID 27025967, 33957083]; DNAJC28 (BioGRID) [PMID 33957083]; DNAJC7 (BioGRID) [PMID 27025967]; DNAJC9 (BioGRID) [PMID 27025967]; DNM2 (BioGRID) [PMID 27025967]; DPM1 (BioGRID) [PMID 27025967]; DPP4 (BioGRID) [PMID 34709727]; DPP6 (IntAct) [PMID 20195357].
PHB1 interacts with DRG1 (BioGRID) [PMID 27025967]; DTNA (BioGRID) [PMID 20111909]; DYNC1H1 (BioGRID) [PMID 27025967]; DYNC1LI1 (BioGRID) [PMID 27025967]; DYNLRB1 (BioGRID) [PMID 27025967]; E2F1 (DIP/BioGRID/HPRD) [PMID 10523633, 12065415, 14500729, 14637159, 15141164]; ECT2 (BioGRID) [PMID 31586073]; EED (BioGRID) [PMID 24457600]; EEF1A1 (BioGRID) [PMID 27025967]; EEF1B2 (IntAct/BioGRID) [PMID 15047060, 27025967]; EEF1G (BioGRID) [PMID 27025967]; EEF2 (BioGRID) [PMID 27025967, 31536960]; EFTUD2 (BioGRID) [PMID 27025967, 28515276]; EIF1AY (BioGRID) [PMID 27025967]; EIF2A (BioGRID) [PMID 27025967]; EIF2AK2 (BioGRID) [PMID 27025967]; EIF2S1 (BioGRID) [PMID 27025967]; EIF2S2 (BioGRID) [PMID 27025967]; EIF2S3 (BioGRID) [PMID 27025967]; EIF3B (IntAct) [PMID 15047060]; EIF3C (IntAct) [PMID 15047060]; EIF3D (IntAct) [PMID 15047060]; EIF3E (IntAct) [PMID 15047060]; EIF3I (IntAct) [PMID 15047060]; EIF3K (IntAct) [PMID 15047060].
PHB1 interacts with EIF3M (IntAct) [PMID 15047060]; EIF4A1 (BioGRID) [PMID 27025967]; EIF4A2 (IntAct) [PMID 15047060]; EIF4A3 (BioGRID) [PMID 27025967]; EIF4G1 (BioGRID) [PMID 27025967]; EIF5A (BioGRID) [PMID 27025967]; EIF5B (BioGRID) [PMID 27025967]; EIF6 (BioGRID) [PMID 27025967]; ELAC2 (BioGRID) [PMID 27025967]; ELAVL1 (BioGRID) [PMID 27025967]; ELAVL2 (BioGRID) [PMID 27025967]; EMC1 (BioGRID) [PMID 27342126]; EMC2 (IntAct/BioGRID) [PMID 26496610, 27342126, 31536960]; EMD (BioGRID) [PMID 27025967]; EMG1 (BioGRID) [PMID 27025967]; ENO1 (IntAct/BioGRID) [PMID 15047060, 27025967]; EP300 (BioGRID) [PMID 33742100]; EPAS1 (BioGRID) [PMID 23275444]; EPRS1 (BioGRID) [PMID 27025967]; ERAL1 (BioGRID) [PMID 27025967]; ERBB2 (IntAct) [PMID 24189400]; ERC1 (IntAct) [PMID 20195357]; ERLIN1 (BioGRID) [PMID 27025967]; ERLIN2 (BioGRID) [PMID 27025967]; ESR1 (BioGRID) [PMID 17932104].
PHB1 interacts with ESR2 (BioGRID) [PMID 29509190, 35599350]; ESRRB (BioGRID) [PMID 24189400]; ESYT2 (BioGRID) [PMID 27025967]; EWSR1 (BioGRID) [PMID 27025967]; EXOSC2 (BioGRID) [PMID 27025967]; EXOSC5 (BioGRID) [PMID 27025967]; EZH2 (BioGRID) [PMID 36517590]; EZR (BioGRID) [PMID 27025967]; FAF1 (BioGRID) [PMID 28443643]; FAM98A (BioGRID) [PMID 27025967]; FAM98B (BioGRID) [PMID 27025967]; FANCD2 (BioGRID) [PMID 31180492]; FAP (BioGRID) [PMID 26209915]; FAR1 (BioGRID) [PMID 27025967]; FARS2 (BioGRID) [PMID 27025967]; FARSA (BioGRID) [PMID 27025967]; FARSB (IntAct/BioGRID) [PMID 15047060, 27025967]; FASN (BioGRID) [PMID 27025967]; FASTKD5 (BioGRID) [PMID 32877691]; FBXL8 (BioGRID) [PMID 27025967]; FBXO6 (BioGRID) [PMID 22268729]; FGFR1 (BioGRID) [PMID 18022941]; FGFR1OP2 (IntAct/BioGRID) [PMID 26496610]; FHIP2B (IntAct) [PMID 34882091]; FKBP9 (BioGRID) [PMID 31536960].
PHB1 interacts with FLNA (BioGRID) [PMID 27025967]; FLNC (BioGRID) [PMID 27025967]; FLOT1 (IntAct) [PMID 24983503]; FLOT2 (IntAct) [PMID 24983503]; FN1 (IntAct/BioGRID) [PMID 19738201]; FOLR1 (BioGRID) [PMID 34185411]; FOS (IntAct/BioGRID) [PMID 24380853, 35140242]; FOXL1 (IntAct/BioGRID) [PMID 35140242]; FSIP1 (IntAct) [PMID 20195357]; FUS (BioGRID) [PMID 25192599, 27025967]; FXR1 (BioGRID) [PMID 27025967]; FZR1 (BioGRID) [PMID 33306668]; G3BP1 (BioGRID) [PMID 27025967]; G3BP2 (BioGRID) [PMID 27025967]; GABARAPL1 (IntAct) [PMID 20562859]; GABARAPL2 (IntAct) [PMID 20562859]; GALK1 (BioGRID) [PMID 27025967]; GANAB (BioGRID) [PMID 27025967]; GAPDH (IntAct) [PMID 15047060]; GARS1 (BioGRID) [PMID 27025967]; GART (BioGRID) [PMID 27025967]; GATA4 (BioGRID) [PMID 35182466]; GATD3 (BioGRID) [PMID 32877691]; GCN1 (BioGRID) [PMID 27025967]; GFM1 (BioGRID) [PMID 27025967, 32877691].
PHB1 interacts with GFPT1 (BioGRID) [PMID 27025967]; GGCX (BioGRID) [PMID 27025967]; GGT7 (BioGRID) [PMID 27025967]; GIGYF2 (BioGRID) [PMID 27025967]; GJB3 (BioGRID) [PMID 33961781]; GLUD1 (BioGRID) [PMID 27025967]; GMPPA (BioGRID) [PMID 27025967]; GNAI2 (IntAct) [PMID 15047060]; GNB2 (BioGRID) [PMID 37689310]; GNL2 (BioGRID) [PMID 27025967]; GNL3 (BioGRID) [PMID 27025967]; GOLT1B (IntAct/BioGRID) [PMID 26496610]; GOSR2 (BioGRID) [PMID 26344197]; GPAT3 (BioGRID) [PMID 27025967]; GPATCH4 (BioGRID) [PMID 27025967]; GRB2 (IntAct/BioGRID) [PMID 31980649]; GRPEL1 (BioGRID) [PMID 27025967]; GRSF1 (BioGRID) [PMID 29395067]; GRWD1 (BioGRID) [PMID 27025967]; GTF2F1 (IntAct) [PMID 20195357]; GTF3C1 (BioGRID) [PMID 19725029, 27025967]; GTF3C4 (BioGRID) [PMID 27025967]; GTF3C5 (BioGRID) [PMID 27025967]; GTPBP1 (BioGRID) [PMID 27025967]; H1-0 (BioGRID) [PMID 27025967].
PHB1 interacts with H1-10 (BioGRID) [PMID 27025967]; H1-4 (BioGRID) [PMID 27025967]; H2AC4 (BioGRID) [PMID 27025967]; H2AC8 (BioGRID) [PMID 27025967]; H2BC10 (IntAct) [PMID 15047060]; H2BC12 (BioGRID) [PMID 27025967]; H2BC4 (IntAct) [PMID 15047060]; H2BC6 (IntAct) [PMID 15047060]; H2BC7 (IntAct) [PMID 15047060]; H2BC8 (IntAct) [PMID 15047060]; H4C1 (BioGRID) [PMID 27025967, 30804502]; H4C11 (BioGRID) [PMID 27025967, 30804502]; H4C12 (BioGRID) [PMID 27025967, 30804502]; H4C13 (BioGRID) [PMID 27025967, 30804502]; H4C14 (BioGRID) [PMID 27025967, 30804502]; H4C15 (BioGRID) [PMID 27025967, 30804502]; H4C16 (BioGRID) [PMID 27025967, 30804502]; H4C2 (BioGRID) [PMID 27025967, 30804502]; H4C3 (BioGRID) [PMID 27025967, 30804502]; H4C4 (BioGRID) [PMID 27025967, 30804502]; H4C5 (BioGRID) [PMID 27025967, 30804502]; H4C6 (BioGRID) [PMID 27025967, 30804502]; H4C8 (BioGRID) [PMID 27025967, 30804502]; H4C9 (BioGRID) [PMID 27025967, 30804502]; HACD1 (IntAct/BioGRID) [PMID 28330616].
PHB1 interacts with HACD3 (BioGRID) [PMID 27025967]; HADHA (BioGRID) [PMID 27025967, 31536960]; HADHB (BioGRID) [PMID 31536960]; HARS1 (BioGRID) [PMID 27025967]; HAT1 (BioGRID) [PMID 27025967]; HAX1 (BioGRID) [PMID 27025967]; HDAC1 (BioGRID/HPRD) [PMID 12466959, 14637159, 16964284, 17932104, 27025967]; HDAC5 (IntAct/BioGRID) [PMID 21081666, 23752268]; HDAC6 (BioGRID) [PMID 35676659]; HEXIM1 (BioGRID) [PMID 29845934]; HIKESHI (IntAct/BioGRID) [PMID 28514442]; HLA-C (BioGRID) [PMID 27025967]; HLA-E (BioGRID) [PMID 27025967]; HMOX2 (BioGRID) [PMID 31536960]; HNF4A (BIND) [PMID 14988562]; HNRNPA0 (BioGRID) [PMID 27025967]; HNRNPA1 (IntAct/BioGRID) [PMID 15047060, 27025967]; HNRNPA2B1 (IntAct/BioGRID) [PMID 15047060, 27025967]; HNRNPA3 (BioGRID) [PMID 27025967]; HNRNPAB (BioGRID) [PMID 27025967]; HNRNPC (BioGRID) [PMID 27025967]; HNRNPD (IntAct/BioGRID) [PMID 15047060, 27025967]; HNRNPDL (BioGRID) [PMID 27025967]; HNRNPF (BioGRID) [PMID 27025967]; HNRNPH1 (IntAct/BioGRID) [PMID 15047060, 27025967].
PHB1 interacts with HNRNPH2 (BioGRID) [PMID 27025967]; HNRNPH3 (BioGRID) [PMID 27025967]; HNRNPK (BioGRID) [PMID 27025967]; HNRNPL (BioGRID) [PMID 27025967]; HNRNPM (BioGRID) [PMID 27025967]; HNRNPR (BioGRID) [PMID 27025967]; HNRNPU (BioGRID) [PMID 27025967]; HNRNPUL1 (BioGRID) [PMID 27025967]; HNRNPUL2 (BioGRID) [PMID 27025967]; HP1BP3 (BioGRID) [PMID 27025967]; HPRT1 (BioGRID) [PMID 27025967]; HSD17B10 (BioGRID) [PMID 26344197, 27025967]; HSD17B11 (BioGRID) [PMID 27025967]; HSD17B12 (BioGRID) [PMID 26344197, 27025967]; HSP90AA1 (IntAct/BioGRID) [PMID 15047060, 27025967]; HSP90AB1 (IntAct/BioGRID) [PMID 15047060, 19725029, 20195357, 27025967]; HSP90AB2P (BioGRID) [PMID 27025967]; HSP90B1 (BioGRID) [PMID 27025967, 31536960]; HSPA1A (BioGRID) [PMID 27025967, 32687490]; HSPA1B (BioGRID) [PMID 27025967, 32687490]; HSPA1L (BioGRID) [PMID 27025967]; HSPA4 (BioGRID) [PMID 27025967]; HSPA5 (BioGRID) [PMID 27025967, 31536960, 36042349]; HSPA6 (BioGRID) [PMID 27025967]; HSPA7 (BioGRID) [PMID 27025967, 32687490].
PHB1 interacts with HSPA8 (IntAct/BioGRID) [PMID 15047060, 27025967]; HSPA9 (IntAct/BioGRID) [PMID 24983503, 27025967, 31536960]; HSPB1 (BioGRID) [PMID 30669930]; HSPD1 (IntAct/BioGRID) [PMID 15047060, 24983503, 27025967, 31536960]; HSPH1 (BioGRID) [PMID 27025967]; HTRA2 (BioGRID) [PMID 27025967]; HUWE1 (BioGRID) [PMID 25147182]; HYOU1 (BioGRID) [PMID 27025967]; IARS1 (BioGRID) [PMID 27025967]; ICAM1 (BioGRID) [PMID 31536960]; IFI16 (BioGRID) [PMID 31665637]; IGF2BP1 (BioGRID) [PMID 27025967]; IGF2BP2 (BioGRID) [PMID 27025967]; IGF2BP3 (BioGRID) [PMID 27025967]; IKBKG (BioGRID) [PMID 27025967]; IL4I1 (IntAct/BioGRID) [PMID 30021884]; ILF2 (BioGRID) [PMID 27025967]; ILF3 (BioGRID) [PMID 27025967, 31536960]; IMPA1 (BioGRID) [PMID 27025967]; IPO11 (BioGRID) [PMID 19725029]; IPO7 (BioGRID) [PMID 27025967]; IQGAP1 (BioGRID) [PMID 27025967]; IRS4 (BioGRID) [PMID 27025967]; ITCH (BioGRID) [PMID 27025967]; ITFG1 (BioGRID) [PMID 25437307].
PHB1 interacts with ITGA4 (BioGRID) [PMID 22623428]; JUN (IntAct) [PMID 25609649]; JUP (BioGRID) [PMID 27025967]; KARS1 (BioGRID) [PMID 27025967]; KDELR2 (BioGRID) [PMID 27025967]; KHDRBS1 (BioGRID) [PMID 27025967]; KHSRP (BioGRID) [PMID 27025967]; KIAA1549 (BioGRID) [PMID 27034005]; KIF14 (BioGRID) [PMID 31586073]; KIF20A (BioGRID) [PMID 31586073]; KIN (BioGRID) [PMID 27025967]; KLF15 (IntAct/BioGRID) [PMID 35140242]; KLF16 (IntAct/BioGRID) [PMID 35140242]; KLF5 (IntAct/BioGRID) [PMID 35140242]; KLF8 (IntAct/BioGRID) [PMID 35140242]; KLHL12 (BioGRID) [PMID 27025967]; KPNA2 (BioGRID) [PMID 27025967]; KPNA5 (IntAct) [PMID 25158218]; KPNB1 (IntAct/BioGRID) [PMID 15047060, 27025967]; KRAS (BioGRID) [PMID 16041367]; KRI1 (BioGRID) [PMID 27025967]; KRT1 (BioGRID) [PMID 27025967]; KRT10 (BioGRID) [PMID 27025967]; KRT2 (BioGRID) [PMID 27025967]; KRT9 (BioGRID) [PMID 27025967].
PHB1 interacts with KTN1 (BioGRID) [PMID 27025967]; L1TD1 (IntAct) [PMID 25702638]; L2HGDH (BioGRID) [PMID 27025967]; LACTB (BioGRID) [PMID 27025967]; LARP1 (BioGRID) [PMID 27025967]; LARP4B (BioGRID) [PMID 27025967]; LARP7 (BioGRID) [PMID 26725010, 29845934]; LARS1 (BioGRID) [PMID 27025967]; LBR (BioGRID) [PMID 27025967]; LCA5 (BioGRID) [PMID 27025967]; LCK (IntAct) [PMID 15047060]; LDHA (BioGRID) [PMID 27025967]; LDHB (BioGRID) [PMID 27025967]; LENG8 (BioGRID) [PMID 27025967]; LGALS3BP (BioGRID) [PMID 27025967]; LGALS9 (BioGRID) [PMID 31995728]; LGMN (BioGRID) [PMID 27025967]; LHX8 (IntAct/BioGRID) [PMID 35140242]; LMAN1 (BioGRID) [PMID 26344197, 34079125]; LMBR1L (BioGRID) [PMID 31073040]; LMNA (BioGRID) [PMID 19725029, 25948554]; LONP1 (BioGRID) [PMID 32877691]; LONRF3 (IntAct/BioGRID) [PMID 20195357]; LPGAT1 (BioGRID) [PMID 27025967]; LRPPRC (IntAct/BioGRID) [PMID 15047060, 27025967].
PHB1 interacts with LRRC59 (BioGRID) [PMID 27025967, 31536960]; LRRK2 (IntAct) [PMID 24725412, 31046837]; LSM12 (BioGRID) [PMID 27025967]; LTV1 (BioGRID) [PMID 27025967]; LUC7L (BioGRID) [PMID 27025967]; LUC7L2 (BioGRID) [PMID 27025967]; LUC7L3 (BioGRID) [PMID 27025967]; MAD2L1 (BioGRID) [PMID 27025967]; MAGEB2 (BioGRID) [PMID 27025967]; MAGED1 (BioGRID) [PMID 27025967]; MAIP1 (BioGRID) [PMID 27025967]; MALL (BioGRID) [PMID 33961781]; MAP1B (IntAct/BioGRID) [PMID 20195357, 27025967, 35777956]; MAP1LC3A (BioGRID) [PMID 28017329]; MAP1LC3B (IntAct) [PMID 20562859]; MAP3K10 (HPRD) [PMID 9629920]; MAP3K20 (BioGRID) [PMID 27025967]; MAP4 (BioGRID) [PMID 27025967]; MAP4K1 (IntAct/BioGRID) [PMID 31980649]; MAPK1 (BioGRID) [PMID 27025967]; MAPT (IntAct) [PMID 35063084]; MARCKS (BioGRID) [PMID 34079125]; MARS1 (BioGRID) [PMID 27025967]; MAT2A (BioGRID) [PMID 27025967]; MATR3 (BioGRID) [PMID 27025967].
PHB1 interacts with MCCC2 (BioGRID) [PMID 27025967]; MCM2 (BioGRID) [PMID 19377303]; MCM3 (BioGRID) [PMID 27025967]; MCM4 (BioGRID) [PMID 27025967]; MCM5 (BioGRID) [PMID 19377303, 27025967]; MCM6 (BioGRID) [PMID 27025967]; MCM7 (BioGRID) [PMID 19377303, 27025967]; MCRIP1 (BioGRID) [PMID 27025967]; MCU (BioGRID) [PMID 32877691]; MCUB (BioGRID) [PMID 32877691]; MCUR1 (BioGRID) [PMID 32877691]; MDH2 (BioGRID) [PMID 32877691]; MDN1 (BioGRID) [PMID 27025967]; ME2 (BioGRID) [PMID 27025967]; MED20 (IntAct/BioGRID) [PMID 25281560]; MED23 (IntAct/BioGRID) [PMID 25281560]; MEPCE (BioGRID) [PMID 29845934]; METTL14 (IntAct/BioGRID) [PMID 29507755]; METTL15 (BioGRID) [PMID 32877691]; METTL17 (BioGRID) [PMID 32877691]; MGMT (BioGRID) [PMID 16226712]; MGST1 (BioGRID) [PMID 31536960]; MME (IntAct) [PMID 15047060]; MMGT1 (IntAct/BioGRID) [PMID 26496610, 27342126]; MOGS (BioGRID) [PMID 27025967].
PHB1 interacts with MORF4L2 (BioGRID) [PMID 27025967]; MOSPD2 (IntAct) [PMID 29858488]; MRPL11 (BioGRID) [PMID 27025967, 32877691]; MRPL12 (BioGRID) [PMID 27025967]; MRPL41 (BioGRID) [PMID 27025967]; MRPL44 (BioGRID) [PMID 27025967]; MRPL49 (BioGRID) [PMID 27025967]; MRPL54 (BioGRID) [PMID 27025967]; MRPL58 (IntAct/BioGRID) [PMID 20186120, 32877691]; MRPS22 (BioGRID) [PMID 27025967]; MRPS27 (BioGRID) [PMID 27025967]; MRPS34 (BioGRID) [PMID 27025967]; MRPS7 (BioGRID) [PMID 27025967]; MRRF (BioGRID) [PMID 32877691]; MSI2 (BioGRID) [PMID 27025967]; MSTO1 (BioGRID) [PMID 27025967]; MT-CO2 (BioGRID) [PMID 26344197, 27025967, 31536960]; MTCH2 (BioGRID) [PMID 26344197, 31536960]; MTDH (BioGRID) [PMID 27025967]; MTG2 (BioGRID) [PMID 32877691]; MTHFD1 (BioGRID) [PMID 27025967]; MTHFD2 (BioGRID) [PMID 27025967]; MTNAP1 (BioGRID) [PMID 32877691]; MTR (BioGRID) [PMID 27025967]; MTRES1 (BioGRID) [PMID 32877691].